MYB (MYB proto-oncogene, transcription factor)
Homo sapiens, ChEA3 tissue library, endocrine glands

Content: genes co-expressed with the factor in samples of this tissue

Co-expressed genes (300):
GPR12 SEC14L3 MTCO1P14 RP11-560G2.2 DCC CACNA1G VMAC CYP4F22 ADGRG4 CTD-2301A4.1 KCNC2 RP11-280O24.3 TBPL2 GGTA1P RP11-69M1.3 ZNF584 GCC1 RP11-606M12.1 UTS2B RP11-522B15.6 CHRM2 B9D1 ELOCP33 TACR2 CCDC157
ZDHHC12 RP11-209A2.1 RP11-745A24.2 RP11-254B13.4 ZNF492 MTX1 ZNF18 NUCLEOLINP1 C4BPA CHL1 GADD45G CTC-512J14.7 FAM174C PIGW ZNF425 ENTREP3 LYSET DAMA-236L13.20 MSANTD1 RP11-382D8.5 KLRG1 MICOS13 DUXAP7 ACTG1P17 MRPS9
CA14 HNRNPA1P40 DHRS7B CD180 GRIA3 NDUFA8 TBC1D27P SLC38A9 ALDH8A1 MYT1L GFRAL HSD17B2 CTD-2545G14.7 OAS1 DADB-127H9.10 SRRD TLR6 RP11-475C16.1 TRPM8 RP11-404O13.4 PPP1R14A MRPL24 WASH2P CHEK2 SYT9
SCHIP1 CD2BP2 CTD-2184D3.1 MYOZ3 PHKG2 TNFRSF17 SARDH RNASEH2C CACNA1F ZNF169 GMEB1 TNIP3 OSBPL6 TUBBP1 DNASE1L3 DHX29 GOLGA6L22 TFIP11 RPL29P19 PITPNA ZNF90P1 SCML4 ZNF321P CXorf38 DCAKD
ATP1B4 HMGB1P39 DECR2 SLC61A1 C4BPB B3GNT4 COMMD3 WDR89 POU5F1 MRPL14 TMEM67 CTD-2062F14.2 MRE11 CSNK2B SAMD15 WASL USP38 RTL8C RP11-386I23.1 DPY19L2P2 CCDC167 AC006386.1 AC012005.1 SYT17 CACNB4
NPAS3 ARMH4 TMEM156 FDPSP8 RP11-134G8.6 ZNF396 DGUOK RIMKLA NDUFAF3 RP11-353H3.1 HSD3B7 P4HA3 FXN RPSAP15 SPRYD7 SLC23A3 RP3-370M22.8 ZNF215 ACSS2 ZNF404 SYTL4 ANKRD62 AC073065.3 HFE HDAC4
RP11-465B22.3 GPALPP1 RP1-283E3.4 POLN IAPP RASL10B RPSAP75 RP11-15G8.1 OPRK1 TMPRSS3 RP11-503N18.5 COMMD3-BMI1 COL21A1 RP11-124D2.7 FAM180A SLC30A10 ZNF660 NAALADL2 RP11-425L10.1 NFKB1 HDHD5 ICA1L AURKAIP1 TRIM34 GADL1
MTRNR2L7 RP5-994D16.11 TP53I13 PRR19 RP11-484L7.1 STMND1 KLF4 SNRPA1 TBCCD1 PAG1 CA5A OSTC MTCO2P12 DNAJC24 FAM216A RP11-848P1.9 LYRM7 TMIGD2 TXN2 NGEF METTL8 SCAND2P PLXDC1 DLEU1 STAC2
NDN KIAA2012 MIS12 SH2D3A RP11-352E6.2 BEND2 RPL13P12 BCL2L15 KMT5C ASB18 ERVMER34-1 EIF4E2 PSMA1 AMPD3 RPL13P2 ZNF780A MOV10L1 FAM204A RRM2 SSR2 TEDDM1 CTSW SPAAR ZNF707 NALF1
ST3GAL2 ZFP92 FLAD1 RP11-24B13.2 ZC3H12B ZNF829 DLX6 EPHA10 ZNF7 UQCRHL CTD-3035D6.1 BGN HYLS1 MLANA FABP2 RALBP1 SBSPON RP5-928E24.4 KBTBD12 EXTL3 ANKUB1 ZNF385C CFAP74 ARSB CTD-2026D20.3
SELENOH GUSBP2 PHF20 SLC25A45 RP11-270M14.1 CCDC117 ZNF774 ZNF493 NSUN6 RNF125 GBGT1 STON1 RP11-10O17.1 RIC3 NUDT6 ZBED5 NSUN5P2 ALKBH4 PLEKHG2 RP11-628J14.1 SIGLEC11 AC129778.2 FAM220A C6orf132 ZNF551
CORO7 MAST3 CHAF1B GNG5 GID4 CMTM7 MIR1915HG GABRA3 CROCCP3 UFD1 RRN3P1 SPDYE3 PDE4C NKIRAS2 TMEM154 POLR2D ADD2 RP11-93O17.2 ZNF684 PLA2G12A DHRSX SLC60A1 GPRIN3 STAG1 ZNF891
